GSC2 (goosecoid homeobox 2)
Homo sapiens, ChEA3 tissue library, upper GI

Content: genes co-expressed with the factor in samples of this tissue

Co-expressed genes (300):
RP4-663N10.2, RP11-88I21.1, CCT4P1, USP17L14P, ZBED1P1, HSPD1P15, XAGE2, RP11-132A1.6, HMGN1P9, GBX1, MC3R, RP11-420O16.2, AC093698.4, RFPL4AL1, RP11-613H2.3, RP11-485C11.1, MTHFD2P5, AC068538.2, SDCBPP3, DAZAP2P1, RP1-258N20.3, UNC93B4, CNN2P12, PDHA2, KRTAP6-1,
RP11-326K13.2, RP11-524L6.2, RP11-124D9.1, AC005237.2, PGAM5P1, NEU2, RP11-339F13.2, RAD23BP2, KRTAP5-6, RP11-748H22.2, GAPDHP19, CTD-2516K3.3, GRXCR2, RP3-344J20.1, MOCS1P1, FAM27E4, ESRRAP1, RP4-663N10.3, HNRNPA1P73, CCT7P2, RP11-810K23.10, ILF2P2, RPSAP68, KB-1410C5.1, SPEM1,
SAPCD2P2, AC006328.9, RP11-344N17.12, DDX11L5, RP11-325K19.3, SEPHS1P7, RP11-405F3.2, USP12PY, FAM90A23, KB-1125A3.10, SETP15, SDR42E1P1, RP1-154J13.3, CTD-2347I17.1, RP11-274B18.3, LL22NC03-22A12.9, RP11-627D16.2, MTND3P10, MED28P1, SLC25A6P1, OR11H6, RP11-444C12.1, RP11-290I21.2, OR7E103P, BICD1P1,
KRT18P56, AC009945.4, C2orf69P3, DNAJA1P6, HNRNPCP9, AKAP8P1, RP11-328P23.2, DIS3L2P1, AC136352.2, CTD-2200P10.1, RP5-1170D6.1, RP11-316J7.4, RP3-481A17.1, GS1-542M4.3, RPA2P3, CTC-235G5.2, LYPLA1P2, DNAJC8P1, DPP3P1, CST11, RP11-419M24.4, MAGEA5P, BTF3P15, RP11-554D14.2, RP11-301G21.1,
TBC1D3P7, RP11-552J9.9, OSBPL9P3, CEACAMP11, CBX3P6, MAGEB6B, RP11-321E2.9, OR1Q1, RP11-412B14.2, CDY6P, XXBAC-BPG299F13.16, RP11-101K23.1, OFD1P8Y, GLTPP1, OR7G2, CTD-2593A12.4, OSTCP4, RP1-59B16.1, ABITRAMP1, RP11-758G22.1, SLC31A1P1, NMD3P2, RPL30P16, RP11-59K5.1, RP11-359H3.4,
RP11-747H12.4, RP13-379L11.3, BCAS2P3, RP11-5P18.3, GYG1P2, RP11-547L9.1, RP11-666O2.4, PIP5K1P2, RP11-402P6.5, AC087499.5, REXO1L2P, CICP20, RP11-618I10.3, RP4-581F12.1, AC134915.1, AC079780.3, CYP4F33P, RRM2P4, RP11-511B7.1, OR10S1, IGHV3OR16-7, RP11-5N11.1, ATP5PBP4, AKR1B1P8, VDAC1P12,
RP11-243J16.8, MTHFD2P4, RP11-402P6.2, OR7E83P, RP11-399L7.3, GRAMD4P5, DNM1P17, SRSF1P1, SUB1P2, KCTD9P6, AC073869.2, RP11-831F12.3, AC004006.2, RP11-857B24.3, AC007274.2, RP11-292K15.2, RP11-603B13.1, RP11-350E12.4, RP5-967N21.2, SRMP1, ARF1P3, AC007322.1, PHKBP1, RP3-412A9.15, BMS1P19,
APOOP2, FAM24A, HES3, RP11-592H6.3, MESTP2, CNN2P7, OR7E149P, AC009238.8, TEX44, AC114973.1, RP11-509P12.1, RP11-118M12.2, RP11-552E4.4, UBFD1P1, RP11-740D6.3, PTGES3P5, LCE1F, RP11-252O18.2, RP11-244H18.4, ACTN4P2, RP11-347H15.1, RP11-406A20.5, CTD-2269E23.2, RP11-454K7.2, AC010878.3,
RP11-342M1.6, CYCSP25, RP11-561C5.7, RP11-413E6.2, CTC-327F10.1, RP4-630J13.1, COX11P1, AC004987.10, RP11-1006G14.3, RP11-179G8.1, RP5-837M10.1, RP11-126F18.2, HMGA1P7, RP1-288M22.1, RP1-186E20.1, RP11-179H18.8, ZNF92P1Y, RP3-508D13.1, RP11-282M16.1, RP11-141P6.1, AZGP1P2, PSAT1P4, SPEM2, RBMY1D, AC012362.3,
CTB-70D19.1, RP11-466J24.1, AC034198.7, KRTAP2-1, FAM8A6P, ZNF736P7Y, CRYGC, SBK2, HOMER2P2, RP11-402P6.3, RP11-402P6.4, TPM3P3, CCNJP1, NIPA2P5, VCY, VCY1B, IGLV3-22, KRTAP21-2, GCNT1P5, RP11-489M13.2, RP11-288C17.3, RP11-46B11.2, SNAI1P1, TUBB8P3, MED15P8,
TSPY6P, RP1-13D10.5, OR6J1, GYG1P1, CTD-2062O1.1, PRYP1, FAM8A3P, RAP1BP2, TRAV8-1, ARL2BPP8, RP11-279O22.1, RP11-312J18.7, RP11-420H19.1, CTD-2533G20.1, RP11-501H19.2, GS1-388B5.6, RP11-156J23.1, FAM90A27P, SLC25A6P4, RP11-598O8.1, ACTR3P3, OR7E145P, AC010904.1, RP11-158C21.3, OR52B3P,
RP11-72I8.2, RP11-50I19.1, AK4P5, RP4-560B9.4, RP11-203F10.1, BCRP4, RP1-20N2.7, RP11-789L4.1, RPEP6, AC006987.5, LL0XNC01-37G1.2, RP1-192P9.1, RP11-812E19.5, AC018880.2, RAB9AP4, CYCSP22, RPL7AP61, RP11-174E22.2, RP11-305F5.2, IGHV1OR15-6, RP11-386B1.1, METTL8P1, RP11-193H5.9, AC009892.9, OR13K1P
